GO term: negative regulation of interleukin-6 production
Species: Mus musculus
Database: Gene Ontology annotations
Description: Any process that stops, prevents, or reduces the frequency, rate, or extent of interleukin-6 production.
Identifier: GO:0032715
Synonyms: down regulation of interleukin-6 production; down-regulation of interleukin-6 production; downregulation of interleukin-6 production; negative regulation of IL-6 production
Parent terms: is a negative regulation of cytokine production; is a regulation of interleukin-6 production
Regulates: negatively regulates interleukin-6 production
Aspect: biological process
Evidence codes: IBA biological aspect of ancestor; IDA direct assay; IEA electronic annotation; IGI genetic interaction; IMP mutant phenotype; ISO sequence orthology; ISS sequence or structural similarity

Genes annotated directly (42):
- Chrna7 (cholinergic receptor, nicotinic, alpha polypeptide 7): acts upstream of or within, IMP (negatively regulates interleukin-6 production) PMID:12508119
- Bpi (bactericidal permeablility increasing protein): involved in, IBA; ISO
- Rabgef1 (RAB guanine nucleotide exchange factor (GEF) 1): acts upstream of or within, IMP (negatively regulates interleukin-6 production) PMID:16533754
- Syt11 (synaptotagmin XI): involved in, IMP (occurs in macrophage) PMID:23303671; IMP (occurs in macrophage) PMID:25063865; IDA PMID:28686317
- Sirpa (signal-regulatory protein alpha): involved in, IMP (occurs in macrophage; part of cellular response to lipopolysaccharide) PMID:17954568
- Hgf (hepatocyte growth factor): acts upstream of or within, IDA PMID:21072211
- Foxp3 (forkhead box P3): acts upstream of or within, IMP (negatively regulates interleukin-6 production) PMID:16275384
- Tlr4 (toll-like receptor 4): involved in, IMP PMID:18203139; IMP PMID:20051628
- C5ar2 (complement component 5a receptor 2): involved in, ISS; ISO
- Havcr2 (hepatitis A virus cellular receptor 2): involved in, IMP PMID:22842346
- Nlrc3 (NLR family, CARD domain containing 3): involved in, IMP PMID:22863753; IMP PMID:24560620; IEA; ISO
- Bank1 (B cell scaffold protein with ankyrin repeats 1): acts upstream of or within, IMP (negatively regulates interleukin-6 production) PMID:24227780
- Foxj1 (forkhead box J1): involved in, IMP PMID:16002694
- Nmb (neuromedin B): involved in, IMP PMID:31601264
- Trim30a (tripartite motif-containing 30A): involved in, IMP PMID:18345001
- Muc16 (mucin 16): acts upstream of or within, IMP (occurs in conjunctival sac) PMID:24812549
- Nr1h4 (nuclear receptor subfamily 1, group H, member 4): involved in, IDA PMID:21242261
- Nmbr (neuromedin B receptor): involved in, IMP PMID:31601264; IEA; ISO
- Nlrx1 (NLR family member X1): acts upstream of or within, IMP (negatively regulates interleukin-6 production) PMID:21703540
- Irak3 (interleukin-1 receptor-associated kinase 3): involved in, IMP PMID:12150927; IEA; ISO
- Ghsr (growth hormone secretagogue receptor): involved in, ISS; IEA; ISO
- Ghrl (ghrelin): involved in, ISS; IEA; ISO
- Zc3h12a (zinc finger CCCH type containing 12A): acts upstream of, ISO; ISS PMID:18178554 | involved in, IDA PMID:21616078
- Prg4 (proteoglycan 4 (megakaryocyte stimulating factor, articular superficial zone protein)): acts upstream of or within, IMP (negatively regulates interleukin-6 production) PMID:21939632
- Flt3 (FMS-like tyrosine kinase 3): acts upstream of or within, IMP PMID:20457904
- Ptpn6 (protein tyrosine phosphatase, non-receptor type 6): involved in, IGI with Sirpa (occurs in macrophage; part of cellular response to lipopolysaccharide) PMID:17954568
- Gas6 (growth arrest specific 6): involved in, ISS; IEA; ISO
- Arrb2 (arrestin, beta 2): involved in, IMP PMID:16378096
- Klf2 (Kruppel-like transcription factor 2 (lung)): involved in, ISO; IEA
- Nckap1l (NCK associated protein 1 like): involved in, IMP PMID:19015308
- Tnfaip3 (tumor necrosis factor, alpha-induced protein 3): involved in, IMP PMID:18006655; IMP PMID:18342009; IMP PMID:21088135
- Elf4 (E74 like ETS transcription factor 4): involved in, IMP PMID:34326534; IEA; ISO
- Cd24a (CD24a antigen): involved in, IMP (has input Hmgb1) PMID:19264983
- Il27ra (interleukin 27 receptor, alpha): involved in, IGI with Ldlr (occurs in T-helper 17 cell; happens during artery morphogenesis) PMID:22927332
- Selenos (selenoprotein S): involved in, IMP PMID:16227999
- Il36rn (interleukin 36 receptor antagonist): acts upstream of or within, IGI with Il36a (negatively regulates interleukin-6 production) PMID:21860022; IGI with Il36b (negatively regulates interleukin-6 production) PMID:21860022; IGI with Il36g (negatively regulates interleukin-6 production) PMID:21860022
- Csk (c-src tyrosine kinase): involved in, ISO; IEA
- Inpp5d (inositol polyphosphate-5-phosphatase D): acts upstream of or within, IMP PMID:12161749
- Ptger2 (prostaglandin E receptor 2 (subtype EP2)): involved in, ISO; IEA
- Ptpn22 (protein tyrosine phosphatase, non-receptor type 22 (lymphoid)): involved in, IMP (occurs in myeloid dendritic cell; happens during cellular response to muramyl dipeptide) PMID:23991106; ISO
- Cd84 (CD84 antigen): involved in, IDA PMID:20628063
- Socs5 (suppressor of cytokine signaling 5): involved in, IMP (part of vascular endothelial cell response to fluid shear stress; part of cellular response to low-density lipoprotein particle stimulus; occurs in blood vessel endothelial cell) PMID:24255059

Genes annotated directly: involved in, ISO (5):
Cd200 Tnfrsf1a Cd200r1 Aqp4 Ptger4

Genes annotated directly: involved in, IEA; ISO (7):
- Arrb1 (arrestin, beta 1)
- C1qtnf3 (C1q and tumor necrosis factor related protein 3)
- Gba1 (glucosylceramidase beta 1)
- Il10 (interleukin 10)
- Nlrp12 (NLR family, pyrin domain containing 12)
- Slamf1 (signaling lymphocytic activation molecule family member 1)
- Tnf (tumor necrosis factor)
